Organism: Mus musculus
Source: Mouse Genome Informatics, Mammalian Phenotype annotations of single-gene genotypes

Genes whose perturbation gives this phenotype (1):
- Fitm2 (fat storage-inducing transmembrane protein 2): Fitm2<tm1Nani>/Fitm2<+> PMID:30923760

Phenotype: decreased heart right ventricle weight
less than average weight of the right ventricle compared to the average
Identifier: MP:0003914
Synonyms: decreased right ventricle weight; reduced right ventricle weight
Parent terms: is a decreased heart right ventricle size; is a abnormal heart right ventricle weight
